Relations of Homo sapiens ZNF580 in MSigDB transcription factor motif sets, through Pathway Commons

ZNF580 has its expression controlled by ELK1; FOXF2; FOXO4; GTF2A1; GTF2A2; MAZ.